# Anteriorly placed anus

Organism: Homo sapiens
Source: Enrichr library DisGeNET
Set type: genes associated with a disease
Resource: https://www.disgenet.org

Genes (13):
MED12, DACT1, CHD4, SALL1, HCCS, PTDSS1, RECQL4, UBR1, PORCN, FGFR2, DCHS1, AAR2, FREM1
